Organism: Homo sapiens
Source: ChEA3, ENCODE ChIP-seq library
Content: genes bound by the factor in one ENCODE ChIP-seq experiment

Putative targets (1719):
FAHD2A, DDX19B, NPHP1, ANAPC2, EDEM3, SLC25A53, EXOSC9, ZNF562, FCSK, OTULIN, MED9, NDUFB5, GNB1, BRCA2, ZFAND5, NOP10, CDKN2D, ATP11B, ZCCHC3, ZNHIT6, TRMT10C, VTRNA1-2, OAZ1, NDUFA10, ZNF326,
MIF4GD, CYCS, TRAPPC2B, EDF1, MRPS21, PDCD7, FTSJ1, DDX51, HAUS5, NAA40, RBM6, JUN, TPMT, PACRGL, ERCC5, HMGXB3, SELENOS, YPEL4, NEDD8, LAMTOR5, VTRNA2-1, TAF4B, CAPZA1, EEF1B2, ZFAND2A,
CENPA, GOLGA1, KIF2C, ALYREF, UPF3B, TIMM44, TRMT44, RAB7A, DDX23, NAT10, SCFD2, GUK1, GTF2H1, RPL23, PRPSAP2, UBE2B, ABHD2, DDX59, SNF8, TLN1, NEK2, ARMCX6, RNMT, HNRNPLL, GPAM,
PHF6, ZFYVE1, ZNF543, CTR9, MAGEA12, SERINC3, DDX55, WDR48, TOR1B, EIF2B1, UBE2F, AIG1, LIAS, UBN2, NCAPG, ADAT2, NAA80, PRRC2C, AP3S1, MIMS1, EEF1A1, POC1B-GALNT4, ELL2, WDR81, RPL22L1,
TMEM232, HABP4, MPV17L2, ENDOV, ZNF576, ZPR1, TBC1D17, CDK2AP2, FYCO1, RPS6KB2, HLA-E, TOPBP1, DDX49, NFIL3, ZNF121, KLF6, SGF29, NSRP1, ADNP2, ENTR1, ZNF337, PPP1R12C, SLC30A1, LYPLAL1, NUBPL,
SCAF11, DUSP3, PHF20L1, GCAT, PSMC3, MAPK6, LIN7C, CCDC169, NIPSNAP2, NXF1, LINC00235, ASB13, IARS1, ETV1, MED24, ERF, MRPL2, CCDC7, UBA6-DT, PMF1, LYSMD1, WWOX, APPBP2, HAUS2, STK26,
RNF166, ERI3, RTL8C, LTN1, PPP2R3B, KCNK5, ZNF706, ANP32E, PITPNB, IGHMBP2, KLHL12, ZNF830, RPL13, CHUK, USP45, ZNF749, ANKZF1, BCL6, UFSP2, RFC3, MRPL55, SEPTIN7P2, PRELID1, NDUFA13, ARIH2,
TOX4, EIF1B, TBC1D22A, PKN2, COX18, PPP1R21, RPIA, IFT52, PRPF6, KHDC4, GLTP, BMS1P4, MAP2K1, TBC1D7, RPL39, RPPH1, TBCCD1, NAA35, ECD, MIEN1, CCDC159, DGUOK, SACM1L, RWDD1, GEMIN8P4,
PEX12, GLOD4, NDUFS5, TMEM39A, CYB5R4, MANF, EIF4EBP2, FAM124B, MYL6, RPA2, KPNA4, SPHK2, RBM4B, CDC26, NDRG1, HMGB1, SPCS3, ANKRD13C, POLR1F, ING4, MAD2L1, SEC24B, GUSBP11, SPTLC1, NIBAN1,
TMX4, HAX1, FABP5P3, PMPCA, DIAPH1, RNFT2, RBM12, AHI1, SSNA1, THRAP3, HAT1, NGDN, SLC35E1, BBS7, EIF1B-AS1, KIF2A, INTS12, ARG2, COA5, PAN2, ETV2, CHMP2A, ZC3H7A, SLC75A1, VTRNA1-1,
EIF3H, AKT1S1, NMD3, HSPA4, FANCD2, RABGAP1, CDK11A, DDX27, PIGA, ZNF589, CDK5RAP2, KCNAB2, SENP5, UTP23, MIR1539, FAM174A, ZNF540, ZFAT, FAF1, TNFRSF21, SNAPC5, RBM15B, NRDC, SHCBP1, SCAF1,
ARFIP2, LRRC40, TTK, NUP160, MVB12A, CCRL2, NUP54, ERI1, CWC25, COQ10B, ASCC3, EEF2, CIAO1, UBE2A, PNO1, TSNAX-DISC1, SENP3, GCLC, RPL13A, NAF1, SOX12, LCMT1, TIPIN, RCHY1, GALNT11,
WFDC3, SNRPD1, MANBAL, PDCD11, DNAJA3, LAS1L, RUVBL1, ATXN1L, GGCX, SIRT2, KRABD3, C2CD5, PPA2, CLDND1, FAM162A, TCEA1, ATG5, SNRPB, PPP2R3C, TRA2A, ANAPC10, USP2, UBR1, HGSNAT, XPO4,
GTF3C1, DHX40, PTS, CGA, GPR108, DNAJC25-GNG10, IRF2BPL, SC5D, TNFAIP1, UAP1, ETF1, ALS2, LAMP1, NAPB, SKP1, RPP14, MCMBP, PSMD7, SBDS, SF1, DUSP5, GUSB, DCP1A, ZDHHC4, MIR3124,
OSBPL8, RBM18, SELENOK, TAF8, CKAP2L, RING1, ZNF781, AP5Z1, PUS7L, TMEM183A, DHX57, FAM3C, TMEM101, IFRD2, ERGIC1, ADIPOR1, DCDC1, SECISBP2, UQCRFS1, TACC3, ERH, IKZF5, MAF1, MTG2, BCAS2,
BRMS1, CHKA, AP1AR, CDK11B, DPH6, ZNF449, VPS18, ICE2, OXSM, GCC2, RNF139, XRN1, BEX4, SNAR-G1, FLVCR1-DT, IMPDH2, KDM4C, PPM1K, ACAD9, DUS4L, USP20, NUP98, UMPS, UNC79, SCLY,
ATG13, TROAP, CCDC86, CDC23, TMEM128, ZNF213, PHOSPHO2, LETM2, PHB2, SNX3, MAP3K11, MAEA, RACGAP1, CCDC138, SDF2, AFG3L2, BRCA1, CPLANE2, TRIM52, TMEM97, B3GAT3, LENG1, EPB41, BCKDK, TMEM150A,
RPL13AP5, PAPOLA, PIGH, WASHC5, SCNM1, BBS5, HACD2, SLC31A1, DCUN1D4, DHRS1, EIF4A2, MAGOH, P4HTM, HSD17B12, UVSSA, RBM7, SWI5, EMC4, DHX36, NIF3L1, RPS13, PIK3C3, MZT2B, CCT6A, NRBF2,
UBQLN1, MIR22HG, LIN54, TPRG1L, POLR1H, KIF18A, RPS29, KAT8, CHMP4B, COX8A, CENPL, NIP7, CPSF7, NTMT1, RFT1, RPL18, RELT, ATP5F1B, DYNLT2, MRM3, ZNF670-ZNF695, H2BC13, ZNF277, PMVK, COQ9,
TMEM198, WDR53, MRPS12, RABAC1, DTL, UBE2V2, KIAA1143, ZNF180, PRMT9, DNAJB9, ZNF839, POLDIP2, MED27, NOM1, YIF1A, BIN3, ZNF224, RPS2, PABIR1, PTRH1, CCDC117, MMGT1, CCDC124, TXLNG, RPL34,
FOSL1, RPLP0, ZC3H18, ZDHHC7, ZNF444, NUBP2, RSL1D1, MRPS27, EHD4, REL-DT, PABIR3, MECR, SRSF5, SNHG7, DHDDS, LIPT1, ZFPL1, SNX14, DRC3, MTREX, LRRC14, RPL36A-HNRNPH2, N4BP1, FNDC3B, EIF2S2,
HNRNPA3, ZNF394, RPF2, RNF138, CCAR1, CENPF, DDX10, ZNF552, LEMD3, TRAIP, POC1B, ANKRD13C-DT, MAGOHB, GTF2B, ZCRB1, CENPK, MTERF1, DARS1, ZNF767P, GPS2, SPAST, PTPN23, GPCPD1, LAP3, BOD1,
RGS2, STX5, PIP4P1, FAM168B, ROMO1, BTBD9, SSX2IP, MARCHF6, LYRM7, NSMCE1, EIF3K, THOC1, HMGCS1, CIAO2A, PLEKHH3, GUF1, RAB5B, RPL23A, SEC24C, PITHD1, CEP120, PFAS, KXD1, TM9SF3, DARS2,
MTMR12, MRPS11, SPATA2, VMP1, WRAP73, SRP19, CEP170, DCAF11, SIAH2, NDUFB6, FBXL18, MAML1, PIGG, ZFAND6, GTF2H3, ZSWIM7, ADAT1, LMBRD1, ILF3, FAU, IFT172, OVCA2, GK5, DANCR, CDC14B,
CPNE1, IFT20, ETV3, PHF20, SKIC8, MTO1, JMY, CCDC169-SOHLH2, RNASEH1, PTCD2, TIGD7, GAK, TMEM131, UBFD1, VPS13D, CCT4, MAX, RFC2, ZCCHC9, IDI1, CDC73, SIKE1, ZNF229, BEND6, SMU1,
SNRPG, EIF3D, COPS4, FASTKD4, MTCH2, NDOR1, TPD52L2, LRRC8A, HMGCR, CCNH, CTNNB1, ZNF614, PAF1, OIP5-AS1, OTUD6B, RBM8A, SLC35E3, GEMIN6, POC1A, ARL1, HSP90AB1, XRRA1, NF2, PARK7, DRC5,
TJAP1, EMC2, SEC31A, RAB28, CBX8, MRPS14, LINC00467, RASAL2, YTHDF3, PEX1, CLP1, DNAJC25, PSMB1, TFCP2, NPM3, PRPF4, MSL3B, NTHL1, CCDC102B, WSB1, ADAR, TM9SF2, SMG5, TRIP11, CGB1,
SMARCAL1, CCDC15, ALG10, PSMB6, AZI2, ZBTB40, UNK, THAP6, MBIP, SYNCRIP, SH2D2A, TNFAIP8, TAF2, PIN1, C2CD3, REV1, UFL1, ENTPD6, BRWD1, GNL3, ZBTB11, OSBPL11, FBXO31, SMARCA5, SLC33A1,
TNFSF9, MAP1LC3B, SFR1, FANCF, PATL1, PFDN1, LRRC59, KIF9, NUFIP1, COX10, RBM4, OXSR1, MCM6, HNRNPH2, SLC25A36, RBM39, RAD50, TOP3A, TIMMDC1, DYNLT3, CENPE, PARN, UBAC2-AS1, UBE2J1, PMF1-BGLAP,
GPKOW, CAMTA2, TMEM203, GALE, ACD, RFESD, MIR320A, TMEM126A, LYSMD3, PCBP2, TERF2, TRAPPC10, E2F7, XPNPEP3, SLC9B1, DHX33, PAFAH2, RPS19, KDM5A, MMUT, ZBTB37, SCFD1, TET2, SYCE2, HERPUD2,
ZNF25, ZNF438, PPP4C, SRFBP1, ACO2, ZER1, AASDH, DAP, RPS7, RPL24, RGS5, ULK4, PAXBP1-AS1, NGLY1, GMPR2, NEDD1, HOXB9, DYNC2LI1, DDX21, MKRN2, RNF103, SCLT1, SS18L2, TRAK2, WDR33,
RCE1, SEC61G, TAPT1-AS1, OGDHL, NELFA, SGO1, RAD18, SEC22A, SSU72, RAD51C, PNMA8A, WDR59, ATG12, CEBPZ, TMUB2, YTHDC2, CIB1, RAB21, SF3B2, SNRPB2, POLR2B, RBM23, GLA, RDH14, PIGU,
TUFM, ASPSCR1, BCL7B, MIR4741, VEZT, CCDC191, SF3A1, SPTY2D1, CRK, FBXO42, NR4A3, CENPW, CALM1, POT1, RNU11, ALG5, DUSP1, METTL14, PPARD, NCAPG2, PNN, DCUN1D5, FBXO33, ZSCAN21, MRPL46,
SNHG15, NIFK, PTRH2, VRK1, RNU12, ATG16L1, ATP5MK, ACOT9, KIF24, NCK1, POLD2, LNPK, BTRC, EIF4A3, ADIPOR2, MYSM1, ETFDH, HARBI1, BRD9, SF3B5, COG8, PSMD10, PMS2P1, ST3GAL5, VCPIP1,
PRP4K, TMEM183BP, MTRR, AMD1, VMA21, CDNF, VCP, ARPP19, ARL13B, RXYLT1, ZNF585A, SPRYD4, RLIM, RIOK1, DCTN2, CCDC13, DGCR6, RBM42, WDTC1, TIMM21, RBBP6, MCM10, PCM1, PROSER1, TSC2,
RAP1B, ATRIP, LRRC57, ZNF23, DNAJC24, ZNF502, CINP, ENTPD4, TBCC, MIR4757, HS1BP3, APTX, RPS11, TNKS, UBA6, MED19, ALKBH2, ARMCX3, DIAPH3, MRPS33, TMED2, YTHDC1, NBR2, NUP155, KLHL28,
SENP2, RBM22, SORT1, HM13, H2AX, FASTKD3, MTFR2, BDP1, DESI1, ATG4C, MOSPD2, RPS28, BRAF, NABP1, UBL3, WASHC3, ABT1, C1D, DCAF16, ZCCHC7, SNHG11, ZNF513, PITPNA, OS9, GATAD2A,
KDM1B, CCDC28A, ZBTB21, BAZ1B, SLC25A40, CHCHD5, MRPL49, STARD3NL, TMEM106B, SNX17, STAG1, COX7B, SOCS4, DNAJA2, SRSF1, FCF1, SLC4A2, FOXP1, ATP6AP2, WDR18, METTL3, PSMD8, ITSN2, ATP5ME, AARS2,
COPB2, RMDN3, NARS1, ISG20, SLC66A2, SENP3-EIF4A1, AGO3, PKNOX1, ZNF17, TRIB1, KIF15, HUS1, PSEN1, SSBP1, RPS3A, HSPA5, RALBP1, WAPL, TRIP13, USF3, CCDC25, TUBE1, KATNIP, RPL5, AUP1,
DXO, ZRANB3, ZC3H10, ZBED8L, EID1, TFIP11, CCSER2, CIAPIN1, BLOC1S3, LONP2, DYNC1H1, CAGE1, MED30, CSTF3, SEM1, SNX19, APBB3, EXO1, FYRD1, GEMIN8, TPP1, NECAP1, BLOC1S5-TXNDC5, KLHDC3, MLF1,
ESYT2, TRUB1, HADH, SLC35A2, CPEB3, BIVM, API5, NAT14, FANCC, POLK, IQCC, HTATSF1, KDM3A, ATP1A1, ACAP2, TTC1, ARV1, CYP4V2, ZNF571, VIRMA, KLHL2, CDADC1, CPAP, BRMS1L, DDX53,
LHPP, ARB2A, DSCR4, SAT1, FBXL9P, DDX50, CREB3L2, POLR2K, NANP, DUSP10, ABCB8, MTBP, CREB3, IWS1, ZNF10, TFRC, TBC1D23, HSPE1, ZNF548, SRPRA, MRPL21, FOXRED1, FASTKD1, PIK3R4, TMEM167B,
SNX5, WTAP, YWHAG, CSTF1, CXCL2, HMBS, GTPBP10, TMEM9B, BRF2, TMEM165, ZNF140, PCNP, NCBP1, PPP1CB, ZNRD2, RNF168, ZNF331, AFG3L1P, SSR3, GABARAPL1, PUS3, TMTC4, COQ5, RNASEH2A, DNAJC30,
KPNA5, ABCF2, TRMT5, ZNF75A, GTF2F2, VPS4B, TTC21A, NSMF, UBQLN2, STK38L, PRKAA1, TTC28-AS1, NDUFV3, ATG4A, COPZ1, RNU4ATAC, SNRPA, ATF6, EXOC6B, CRLS1, KIF14, UBAC1, FSCN1, PGK1, OSBP,
AURKC, IPPK, GAPDHS, MGAT2, MDM4, MDN1, TXNL4A, PINX1, PSMD13, ZNF501, UTP11, STRAP, CLASP2, AGPAT4, TUBB2A, RECQL5, H4C8, GORASP1, TOP1, RAB24, RPL9, CYB5D2, RPS27, TIMM10B, UBA52,
COLGALT1, NOP14, ATG4B, TRPM7, PSME3IP1, ANKRD17, C1GALT1C1, ZNF225, GET1, TMEM222, SLC30A5, UTP14A, MAGT1, TMX3, SLC39A9, KLHL7, PRC1, EP400, YJU2B, FAM8A1, DTWD2, LUC7L, EXOSC7, RAB8A, BACH2,
E4F1, SLC40A1, H2AC16, ADAMTS6, HACE1, PRMT3, PSPH, TMEM161B, MIR3175, CLCC1, ZNF37BP, MON2, LINC00200, NSMCE2, NSMCE3, ZNF419, NUP58, PARP2, VCPKMT, RPL12, HSPA13, GSTCD, RPL36A, ZNF76, NDUFV1,
CHEK2, PPP6C, UBAP1, OPA3, SAP30BP, BCL2L2, RPL3, TRMT6, RIC1, CREB1, NR6A1, MORN2, TRIAP1, ARF6, SUV39H2, ALKBH5, PRKAG1, ATPAF2, HYAL3, G3BP2, NOP58, TBL1X, RHBDD1, ZNF684, TPT1,
MMACHC, STK11IP, H2AZ2, ADPGK, THAP5, CWF19L1, NR3C2, MAD2L1BP, CCT6B, CSAG1, TTC32, WDR43, BLOC1S5, MIR4754, ITFG2, ZNF746, MAP3K7, ELP1, CEP83, MIF, SOD1, GAN, ACSL3, GCDH, SYAP1,
ENTPD5, SEC22B, NEU1, CDC5L, YIPF2, NHP2, RAB5C, RPL27, NCOA3, PDIA6, SLC10A3, ATG7, CSNK1D, AFTPH, WDR89, DUS2, ARL5B, AZIN1, UTP15, USPL1, WDR25, PBK, RPS26, PTGES3, SRSF3,
ATR, ZNF451, FAM131A, KIF27, MIR4449, TMEM208, ZBTB48, SRGAP3, CASP9, CSTF2T, BAG5, LSG1, FAM91A1, ZNF222, TRAP1, ITPR1, MON1B, M6PR, MLXIP, FAM149B1, MAP4K5, DPH3, IKBKB, KLHL18, CLTC,
PRDM4, EIPR1, PLPBP, RPAP3, NRAS, CDC42, HEMK1, FKBPL, BAG2, SAR1A, TSNAX, DYNC2I2, OXNAD1, COQ8B, CCDC163, ATP6V0B, PPP1R7, GTF2A1, ATG2B, WDHD1, TECPR2, OCIAD1, TXN2, GAR1, IFT80,
UBE2W, SNHG12, SDR39U1, PGAP2, CLCN3, CCAR2, NAP1L5, PRCC, COPB1, TXNL1, ZNF561, NUCKS1, NUF2, SMARCAD1, STT3A, CALCOCO1, COX5A, HSPE1-MOB4, LMBR1, TMEM147, TSPYL4, NPHP4, XAB2, PIP4K2A, ERGIC2,
LTV1, NOAZFP, TOR1AIP2, DHX38, ZNF547, VTRNA1-3, PBRM1, UBE2T, LARS1, SDCBP, EIF2B3, SRRD, RFX5, NUDT9, PPHLN1, GMPPB, CCNK, RAB30, FKBP15, BUD23, NPRL2, ZNF410, UBE4A, DPP9, PRPF31,
AREL1, ACTL6A, NARS2, MCM2, DDX19A, CEP57, BET1, MARCHF5, NFS1, B3GALT4, RRP1B, NFKB2, FOS, CDKN2AIP, TDP1, FKBP7, PPWD1, KIFAP3, ZNF669, UNC50, HPS6, ABITRAM, UBE2H, PRRC1, SCG3,
MTX1, ZNF138, MRPL12, GGA1, NOL10, MRPS17, TBC1D15, TRIM28, CTU2, U2AF1, EGR4, NFKBIB, RNPS1, DMTF1, CEP57L1, NIPA2, IRAG1-AS1, NUS1, TUT7, ZNF79, MARK3, DNTTIP1, XRCC2, CNOT2, IDH3G,
LARP1B, AKAP17A, PPP1R15B, AAMP, JAK1, HLF, TUBGCP6, MTF2, LAMP2, GATC, LDLR, WIZ, LINC00471, SGTA, MTHFSD, BOD1L1, RANBP6, TTI1, PTPRN, EXT1, CDC37L1, RLF, ANKS1A, FBXO34, RNF141,
DSCR8, KDM6A, TBL3, DSTYK, IDH3B, RBBP8, IFT140, TAF13, MFAP1, XRN2, ISCU, ACTR6, NDUFAB1, UBE2V1, LMTK2, RNF113A, RAB11B, RFC4, AKAP8, NR1H2, LMO4, ZNHIT2, PAXBP1, SLC30A9, CFAP263,
EI24, CD55, RAD23A, MUL1, ZNF805, AURKA, UQCRQ, SYNJ1, EMG1, RB1, KLC4, UBR7, SLC71A3P, IFT43, XPNPEP1, RAB6A, BABAM1, UBR4, NME1-NME2, RAB1A, ZNF778, RPS8, ZNF266, LRRC47, PSMB4,
RBM3, MIR658, ZW10, IRS2, ATAD2, HLTF, SREBF2, NR2C1, TEAD1, SPATA7, LINC00526, PPP2CA, DTYMK, PLBD2, TINF2, HIBADH, POC5, RUNDC3A, RPS9, SLC25A32, DDX18, SRRM1, TAB3, KBTBD6, H4C3,
TSG101, KIF5C, SRSF11, ZC3H13, ZNF527, PEX11G, CYB561D2, CNOT6, NFXL1, HDAC8, NUDCD1, ZNF670, TCTN3, KLHDC4, ABHD17A, SMARCD2, ARF4, FAR1, CHGB, RRP1, ZNF304, TAPT1, PALS1, GBF1, TRMT61B,
ISCA1, NUP188, RPL41, CHCHD2, ZNF143, HYOU1, PPP2R5A, LUZP1, TCEAL8, TYW2, PWP1, SNAP25, AHCYL1, PICK1, MIR212, TTBK1, PCID2, STAG3L4, DOLK, ZNF34, INPP5K, PRKN, UBXN4, RNF26, DENND4A,
MAGEB2, CDCA5, XPC, AMN1, ZNF510, SLC25A5-AS1, CUTA, CELF1, ORC5, POGLUT2, NEDD8-MDP1, NOLC1, TWF1, RNASEH1-DT, SLC38A6, PEX3, RBM48, GLB1L, DNTTIP2, ALG2, GMDS, FBXO28, FMNL2, MED18, MTMR9,
SLC25A16, SNHG5, ANAPC11, RRP12, SNHG9, ACADSB, RFWD3, HDLBP, ZNF3, SYN1, MDP1, ATG9A, ATP5F1D, TMEM170A, MRPL13, PAQR3, TIPRL, ANKRA2, EFR3A, EPN1, QTRT2, TPP2, AQR, CPSF6, HSF2,
CERT1, STK16, SLC25A33, MEA1, TERC, U2SURP, AKIRIN1, ZNF26, KLC1, ZNF426, CUL4A, BCL2L2-PABPN1, SVIP, SFPQ, SETX, DYNC1I2, MED23, WARS1, NSUN6, HECA, CCP110, ZDHHC3, TSPYL2, MATCAP1, TMEM129,
RPRD1B, SEC13, MRPL50, FEM1C, DOCK4, UQCRB, SASS6, ABCA8, LRSAM1, UTP25, HSF2BP, ENY2, ILF2, EIF2B4, CENPQ, ORMDL3, AEBP2, RABGEF1, GPALPP1, CIAO3, RABL3, SNRK, KPTN, SUPV3L1, SELENOM,
CBFA2T2, ACOX3, H2AC11, NOC4L, RBSN, HPS4, NDUFA7, FRAT1, APOO, ATG3, DNAJC19, MARCHF8, TTF1, VAMP3, RPL36AL, METTL15, B2M, MAPRE1, PDHA1, MIR4453HG, TRNT1, LAMTOR3, RAB40B, TAF10, UBR2,
KLHL24, POP4, CCDC150, PSMA7, CLTB, TTLL5, KYAT1, USP8, NDUFA1, TM9SF1, SULT4A1, SCN9A, UBE2F-SCLY, AP1G1, SHARPIN, TRMT61A, ZFAND2B, FBXO24, PDCD6, RPS3, MCM3, ZCCHC8, TMF1, CAMLG, MED6,
GINS4, MRPL47, ORC1, XRCC6, DGAT1, RANBP2, FDPS, CCNI, NCAPH2, H2BC21, MCM8, AHI1-DT, YIPF6, ZDHHC5, NME1, EARS2, ELOC, XRCC1, BPGM

Experiment (factor, cell type, genome): CREB1 K562 HG19
